Organism: Schizosaccharomyces pombe
Source: Gene Ontology annotations
Aspect: molecular function
Evidence codes: IBA biological aspect of ancestor; IEA electronic annotation

Genes annotated directly (1):
- ura5: enables, IEA; IBA

GO term: orotate phosphoribosyltransferase activity
Catalysis of the reaction: orotidine 5'-phosphate + diphosphate = orotate + 5-phospho-alpha-D-ribose 1-diphosphate.
Identifier: GO:0004588
Parent terms: is a pentosyltransferase activity
